# hsa-miR-139-3p

Organism: Homo sapiens
Source: Harmonizome dataset TargetScan Predicted Conserved microRNA Targets
Set type: microRNA
Association: target gene-microRNA associations predicted using conserved miRNA seed sequences
Measurement: association by computational motif search

Genes (12):
- CELF2 (CUGBP Elav-like family member 2)
- NIPBL (NIPBL cohesin loading factor)
- SYT2 (synaptotagmin 2)
- FUZ (fuzzy planar cell polarity protein)
- PPP6R2 (protein phosphatase 6 regulatory subunit 2)
- KCNIP3 (potassium voltage-gated channel interacting protein 3)
- ISL1 (ISL LIM homeobox 1)
- CAMTA2 (calmodulin binding transcription activator 2)
- SAR1A (secretion associated Ras related GTPase 1A)
- MXD4 (MAX dimerization protein 4)
- FOSL2 (FOS like 2, AP-1 transcription factor subunit)
- ZNF385A (zinc finger protein 385A)

Link: http://www.targetscan.org/cgi-bin/targetscan/vert_70/targetscan.cgi?mirg=hsa-miR-139-3p
